collagen type VII trimer
Mus musculus, Gene Ontology annotations

A collagen homotrimer of alpha1(VII) chains; type VII collagen triple helices form antiparallel dimer, which in turn associate laterally to form anchoring fibrils that connect type IV collagen in the basal lamina to plaques in the underlying connective tissue. It binds laminin.

Identifier: GO:0005590
Parent terms: is a von-Willerbrand-factor-A-domain-rich collagen trimer; is a extracellular protein-containing complex; part of collagen anchoring fibril
Aspect: cellular component
Evidence codes: IEA electronic annotation; NAS non-traceable author statement; TAS traceable author statement

Genes annotated directly (1):
- Col7a1 (collagen, type VII, alpha 1): part of, TAS PMID:21421911; NAS PMID:29853175; IEA
